Organism: Homo sapiens
Source: DSigDB
Evidence: ChEMBL activity

Targets (1):
- HDAC6 (histone deacetylase 6)

Compound: N-Hydroxy-4-phenylbutanamide
